Phenotype: Loss of voice
Species: Homo sapiens
Database: Human Phenotype Ontology gene annotations
Identifier: HP:0001686
Synonyms: Aphonia
Parent terms: is a Abnormality of the voice

Genes with this phenotype in their diseases (6):
- ASAH1 (N-acylsphingosine amidohydrolase 1): Farber disease (ORPHA:333, very rare)
- FTL (ferritin light chain): Neuroferritinopathy (ORPHA:157846, occasional)
- SDHA (succinate dehydrogenase complex flavoprotein subunit A): neurodegeneration with ataxia and late-onset optic atrophy (OMIM:619259, 1/2)
- SDHAF2 (succinate dehydrogenase complex assembly factor 2): pheochromocytoma/paraganglioma syndrome 2 (OMIM:601650)
- SDHC (succinate dehydrogenase complex subunit C): pheochromocytoma/paraganglioma syndrome 3 (OMIM:605373)
- SDHD (succinate dehydrogenase complex subunit D): pheochromocytoma/paraganglioma syndrome 1 (OMIM:168000)
